# sinonasal undifferentiated carcinoma

Organism: Saccharomyces cerevisiae S288C
Source: Alliance of Genome Resources disease annotations
Evidence codes: IEA electronic annotation

A nasal cavity carcinoma that arises from the sinonasal tract and that is characterized by the presence of small to medium size malignant cells.

Associated genes (2):
- SFH1 (Sfh1p): marker via orthology, IEA based on SMARCB1 (Hsa)
- SNF5 (Snf5p): marker via orthology, IEA based on SMARCB1 (Hsa)

Identifier: DOID:0080799
Parent terms: is a paranasal sinus cancer; is a nasal cavity carcinoma
